Set: VZ in lateral temporal-occipital cortex
Species: Homo sapiens
Database: Harmonizome dataset Allen Brain Atlas Prenatal Human Brain Tissue Gene Expression Profiles
Set type: tissue
Association: gene-tissue associations by differential expression of gene across tissues
Measurement: gene expression by microarray

High expression (1640):
TINAGL1, POLR2D, GLIDR, CNTFR-AS1, KRTAP4-4, UNC13B, NUMBL, HMGB4, EFNB1, PRDM7, NUFIP1, TRIM21, ACP7, FOXO4, FOXB1, CXCR1, CYREN, DVL2, EEF1AKMT3, PNRC1, CTSF, KRT35, KCNT1, H2AB1, MIX23,
TICAM2, LDLRAD3, LALBA, HNRNPC, LOC646719, PSPN, AADACL4, XRCC2, IMMP2L, TAS2R5, MKRN2, PDCL, LINC00305, TTR, KLF3, TYW1B, LOC100133315, ZNF14, MDM2, BSPH1, SLC34A2, SHMT1, TRAF2, EPHB4, SNRPG,
RBSN, NMRK2, CDK3, DET1, TMEM253, GHRLOS, CDH23, SRSF9, KCTD9P6, SLC1A5, TRIP11, TAF1C, KCTD9, SDHD, ZNF143, DIAPH2, PAFAH2, SMARCA5, CUL4A, HDGF, ZXDB, TWSG1, TSBP1, RB1, TOB2P1,
PSTPIP2, NUP37, ISY1, LBR, SAP30L, DCLRE1C, VPS54, TP53, HMGA2, TPRA1, MOB3B, GCN1, PRKAG1, CA13, CTDSPL2, ADAM9, MEGF10, LRATD2, ORAI1, NUP35, ALOX15, GPBP1, CDC23, PPP1CC, RLN2,
ZNF667, GINS1, DESI2, CNNM3, ASAP2, EMC3-AS1, NDC1, FGFR4, SOX21, ZNF212, DNA2, FMO5, TRAF3IP2-AS1, LOC728613, MSH2, ASB3, TMEM218, ZNF229, SCARNA17, MTREX, DCLRE1B, SDC4, NCOR1P1, DNM2, HPDL,
BRIX1, E2F5, EPS8L3, SOX3, ERH, SPNS1, QKI, NCK1, QRSL1, PRIM1, FADS1, CYFIP1, BCDIN3D, XIRP1, RAB8B, C21orf58, TFAMP1, SWAP70, ZNF395, HEXA, PGGT1B, MIR9-2HG, NHLRC3, RBM23, FAM180A,
TNFRSF10D, RASA4CP, TBC1D22B, NUP43, PHKA2, KDM3A, RGMA, DUSP16, CREB1, TEFM, LINC01547, NPAT, RFX5, LOC649330, TRAM1, IVD, LSM3, TMPRSS5, SZRD1, PIF1, RPRD2, RASSF3, ARAF, ARHGEF6, CTSV,
MAST4, DNAJC1, NPLOC4, ZNF664, RAB3GAP2, MAPK1, HERC4, NKAIN3, SELENOP, MGC70870, GMCL1, EWSR1, UFSP2, SMC2, OR8I2, PJVK, MED6, POLI, LOC554174, HSPA14, SLC2A8, HBS1L, CRB2, PHIP, SP1,
NOTCH1, C18orf54, OR4A47, FANCI, ATP1A1-AS1, HES1, MRPL17, L3HYPDH, LOC653653, NUP133, FAM117A, OR2A20P, HDAC1, TNFSF18, G6PC3, DCAF13, ZNF473, OR7E5P, MAGOH, SMC5, GALNT4, ZNF784, ICOSLG, RPS7, HNRNPR,
FGFR3, FIGNL1, PABPC1L, TMEM248, ADH5, TXNRD1, LTBP1, ZNF311, NEDD4, TSC22D2, MTNR1A, FAHD2A, MAP2K6, STAG2, SLC14A2, SERTAD3, NFKB2, TMT1B, ZSCAN20, TRMT5, RPS27L, XPC, URB2, CHCHD2P6, CPSF2,
ITGB6, GSTO2, FLNA, JAM3, FGFBP3, MCM9, TRIM6, TFAP2C, SERPINB10, ABHD3, GPC4, TLR3, CREB5, CNTFR, WDHD1, PTPRCAP, GMCL2, DEFB119, NCAPH2, TMCO4, PHYHD1, DUT, VCL, CDK6, LRCH3,
ZPBP2, CCR3, PDK4, SFT2D3, DSC3, MARCHF5, TMEM165, ERF, ZFYVE16, DLGAP1-AS2, LOC100049716, ZNF80, AGAP9, SPG7, TGM6, INTS8, ZBTB44, NUP210, PARD6B, CRIPT, FZD8, PDLIM2, SF3B6, APPBP2, TNFRSF12A,
FUBP3, OSTCP2, NUDT7, CRYAA, CCN1, WBP4, REEP4, OR9G9, ITGA2, ADGRG6, MAT2A, TEX15, PLAG1, RCCD1, GOLM1, SMC6, TMEM139, DERL3, TTYH2, C1orf94, KANSL1L, CYBRD1, CANT1, PNRC2, TCF19,
BAK1, KRT10-AS1, SFXN1, RAD23B, KCNJ2-AS1, KCNJ13, NPHP3, ZC3H12C, SNX33, DIPK1C, CDC14A, IGF2BP3, AJUBA, WASHC5, PCGF5, CNIH4, OGFOD3, WDR5B, SFT2D2, ECHDC2, H4C4, SASS6, PHF5A, YTHDF3, OR5I1,
SRCAP, FZD6, TPCN2, SPATA24, PACSIN3, NUDCD2, KNSTRN, PUDP, C5orf15, TRIM50, EXOSC6, CNMD, SNX5, SNRPEP4, NUP58, WDR76, ARL13B, ACP6, CA3, RAN, SUZ12, BSDC1, MYO1A, DAPK2, RNF180,
ASCC1, PAICS, CENPF, HERC6, ADGRA3, FBXL19-AS1, MICA, KRABD1, HSPE1P7, ARRDC3, TMEM14EP, ARSD, UBTD2, GPX3, ZNF773, MTTP, TNFRSF19, ZNF816, CASP7, ZMAT3, RGR, LRRC57, INHBB, SPCS2, RADX,
LOC646890, CCDC142, RDM1, PCDHGC3, SAXO6, AASS, CDON, LPCAT1, JMJD4, SPECC1, GEMIN4, MMP23A, SYVN1, DDX50, SEPSECS, COMMD10, TMEM123, LFNG, PTCD3, INTS14, HSD17B3, GABRR3, NHLRC2, MMP19, PLIN5,
PAXIP1, PDGFD, WAPL, ERLIN2, ARID2, H2AZ1, PPP4R3B, SOAT1, COL11A1, GSTZ1, APOBEC2, ATOH8, WDR3, FKBP14, PMF1, MXD3, FBXO30, NDE1, LIPG, H4C2, UBE3B, LRRC42, ZHX3, ABCD4, PGM2,
GPSM2, SUPT4H1, DHFR2, DLL1, H4C16, MTDH, PURB, RP2, NAT1, HSPE1, SUV39H2, CFAP300, HOATZ, P3H4, H4C1, MIS18A, TMEM9, MUTYH, PRIM2, DTX2, MALSU1, C15orf40, FKBP9P1, ZCCHC4, TLR1,
LRIG3, DNAJC19, ZNF83, CPT2, SPEN-AS1, APEX2, NIF3L1, CCDC138, RPA3, OR51F1, TLR10, NIPSNAP2, FBXO43, TSPAN31, MOCOS, SMAD6, SH3YL1, ZNF354C, EML3, ESR2, CEP135, TTPA, NAGA, IGF1R, GNG12,
TSPAN12, DDX4, ABTB2, SEPHS1, PRPF19, RBM15, LAPTM4B, PPIL4, DMRT3, ZNF384, NRIP2, IZUMO2, SHROOM3, CDHR1, GCFC2, ODAD2, CDO1, TMEM129, CKLF, PLEKHG4, HMGN2P15, RAB9A, H3C7, KHNYN, EDARADD,
LOC728819, LSM8, CTDSP2, H1-5, MLC1, ZBTB14, ALYREF, DHX40, TBL1XR1, SLC5A4, LOC727820, BICC1, LDHC, E2F6, RPA2, POLR2M, FOLR1, HSD17B2, BIN3-IT1, SPR, ADAM15, CTPS2, ACBD7, PLEKHA7, BMS1P2,
ORMDL2, PGGHG, SOX2, UTP15, C22orf15, TRIOBP, DHFR, ENY2, HMGB3P30, C1orf226, ANO6, DMRTA2, H1-1, KRT5, H4C8, NUP107, USP30-AS1, DAG1, MPDZ, NNMT, FOXJ1, UGDH, OTUD7B, CT47A3, NUDT21,
WDR90, HNRNPCL1, LTBP3, RCC1L, MPDU1, PCCB, VPS26C, RIOK2, COL9A1, DRG2, DOCK1, PALLD, TULP3, TTC31, EBLN2, TBC1D1, CAPG, NUFIP2, PLCE1, ATP11B, TTC23, HAUS8, GLI3, ABCD3, GABPB1,
IFT25, TAP1, ADCY7, ENO3, SLC9B1, COL4A5, H3P6, RNASE10, KIF1B, HMCES, OR7E24, RO60, ANKRD2, ANAPC10, TPRKB, HDAC3, UBR7, P3H2, DNMBP, PSAT1, LPCAT3, ASAP1, CNGA3, RFC5, UGGT2,
ZNF562, SKIL, MYNN, PATZ1, NAA50, TENT5C, EMC4, RNF213, FAM170A, MNX1, SLC4A8, CD244, ADAM17, PDIA6, NUP155, NPEPL1, PSMB1, ITGA1, CLHC1, METTL25, CTBP2P4, GCNT4, FLJ37035, SPDL1, H2BC11,
HNRNPK, ZNF572, PLXNB1, PRELID2, HMGB1P16, DNAJC13, SUMF1, SMIM7, ROR1, DPF2, GDF6, NOTCH4, NECAP2, RABL3, LINC02913, CHST14, FZD2, CNN3, DHRS4, SLC38A6, FAM111A, FSTL1, RRS1, UHRF2, LOC554207,
ITPRIPL1, BCOR, RALGAPA2, H3C10, GDF5, RLN1, H6PD, ZBED5, RFC2, TKTL1, SMIM15, VIM, PDPN, ACP1, EMX2, KLHL28, RBM7, APOBEC3C, CD59, GP9, PPM1D, CNBP, NOC3L, TAF8, BORA,
PLEKHA3, CLTRN, MASTL, HSPA13, PHC3, SEPHS1P4, TAS1R1, ORC6, BTBD19, MRPL47, GSTCD, ID4, RAD54B, MYORG, UBE2NL, PKD2, KRT39, LY6S-AS1, WRN, CTBP2, CCDC127, MPLKIP, SLC25A31, GALK1, FAM120AOS,
UBAC2, FAM234A, LOC643387, CERS5, XKRY, RBM14, HFM1, WSCD1, LRRC37BP1, MRPL22, BNIP2, LRCH2, PARP1, TEAD2, IQGAP2, TAGLN2, PRKDC, PARP4, ASAP3, SINHCAF, BMI1, H1-0, ANGPTL1, DNAH9, NLRX1,
ZNF219, CENPN, RGL2, OBSL1, POLA2, ATG4C, H4C13, HMGB1, TRPC5OS, TMTC4, INPPL1, CHAC2, ZPBP, SOX9, KRT80, AXL, TPP1, STK3, THAP7-AS1, XPO4, LOC100506282, DUSP11, RPN1, MED28, ZBTB11,
KATNA1, TTTY7, FILIP1, CTDSP1, TCP11L1, GAR1, OR8K1, OSTCP1, LOC341378, UNC50, OR51E1, NANOGP1, CCT6B, CORIN, EFEMP2, LRCOL1, ZNF337, PPIH, PRPS1, FLJ45079, SEPTIN2, SAPCD1, HMGCL, NFATC3, GATAD1,
NFIC, AMBN, CDC14C, UBR2, GMPS, GRAMD1C, EGLN3, ZNF217, FBXO5, PNP, CLGN, KCNA3, ARL6IP6, DNAH11, RBBP9, CENPQ, CELSR1, BMP10, UNK, ABRAXAS1, OIP5, ASF1A, EXT1, DRAM2, JMJD6,
AGO3, TYW3, XPOT, BCKDHB, METTL27, GLB1, MCMBP, PODN, MAT2B, PIP5K1P1, POLD3, POLG, CCDC47, DPH3P1, CKAP2, OSGEP, TMEM98, PTK7, ZNF451, ARHGEF40, SRBD1, NEIL3, IGFLR1, JPT2, TMSB15A,
PLIN3, KRTAP25-1, EOMES, DUSP10, COMT, MCUB, CC2D2A, IGSF11, FKBP10, ACE2, TAS2R20, ARL1, SLF2, TMEM243, TSEN15, HAUS5, LYSET, TMSB15B, TEAD3, CDCA4, NEDD1, VEZF1, H3-3A, TMPO, NAP1L1,
BCL2L12, CCDC88C, MAPK1IP1L, MIS18BP1, CENPK, SELPLG, CEP83-DT, PRKD3, HDDC3, METAP1D, RPA1, TGIF2, KCNMB3, FOXD4, C5, KCTD20, ZFX, NUP98, SERP1, RPL22L1, NT5C, PKD1L2, OSTC, SENP7, CBX8,
ABHD14B, SYT11, MSH6, TUT1, STAG1, DPY19L4, AGTRAP, RRM1, ACY3, PBXIP1, TMED7, FANCB, GATM, TBC1D2B, WFDC10A, OR7E156P, H2AC16, HELLS, LITAF, SLC39A11, DZIP1L, CBR1, MMS22L, RSPH3, ROCK2,
WWC2-AS2, TNRC6B, TSPAN6, MFAP4, MRE11, SPG11, LACTB2, OR10A4, ZNF805, NIFK, ARPP19, RNF151, HEATR5A, TSSK6, OR8J3, WDR49, RXRA, TRIP6, LZTFL1, TRMT13, FBXO32, ABHD15, SCAMP2, PLA2G3, SPARC,
RNF114, TOB2, SALL1, ZW10, PIK3R4, RAB32, TRIM5, TEX30, RCN1, P2RX4, TMEM179, POLA1, REXO2, ALKBH5, MICB, IL33, PRIMPOL, IKZF5, BARX1, PABIR3, LAMA3, CDC14B, LRP4, GZMB, FICD,
BAG3, HERC5, CASP6, HMGB3P24, KCNN3, GPR18, DAD1, RBPMS2, TTC38, FABP5, WARS2, KYAT3, HMGN2P46, KIF18A, THAP7, DDX60L, NKAPP1, CHAF1B, PSMD5, ITGB8, LOC440181, VPS35, MED17, BTG3, MKRN3,
PRSS42P, ICE2, DSN1, NAPEPLD, TMEM216, CALD1, PHF19, LRR1, CCDC28A, BRCA1, FKBP4, DDO, SFRP2, SOX6, DNAI3, SRSF6, RNF115, ACTMAP, ZNF76, H2AX, USP16, ELOVL2, CLN5, ZNF391, GOLGA7,
KRTAP12-2, SNRPD1, CDNF, INSIG2, CUTALP, COX14, GNRHR2, LYG2, PTCD1, IER3IP1, OR8H3, FAM8A1, LRRC19, LINC02873, SUSD3, HBP1, STON1, HCG9, C1orf174, SCHIP1, CHRDL2, PARP14, ACADSB, SLC10A7, PPIE,
MIR9-1HG, CKS2, GEMIN6, GNPDA1, TMEM33, MAGT1, AQP1, ACTL6A, RELA, WDR62, MERTK, RAD51B, GRSF1, SALL3, NCAPD2, SERPINB6, AK7, SLC35B4, SYCE2, C10orf67, MSRB1, SPRED1, FAXDC2, PROKR2, DAND5,
ANXA11, AASDH, LRRC1, MKLN1, RIOX2, TTTY6B, CREM, ING1, MCM6, FGGY, CDKN1B, HACE1, DNAAF3, MCEE, GPR108, PCNA, DENND1A, RAB36, CARINH, PLVAP, CD109, RPS3A, PIP5K1A, TXNDC12, ANKRD26,
JRKL, RECQL5, SERTAD1, INTU, RIT1, HLA-K, OR52A1, TWF1, RBMX, MAP7D3, ANLN, THOC2, TBXAS1, LAMP2, CAGE1, S1PR1, LGALS3, KIF13A, DHTKD1, SLC38A12, SLFN13, PPWD1, DDX47, PRKG1, ARSI,
KLRB1, FUCA2, CRYZ, TENM1, CIMIP1, CDCA7, SPTLC1, ELP4, MOSPD2, WDR36, SLC19A1, ZNF22, ZNF367, ACTN1, SRP14, ODAD3, GPANK1, AKAP8, PRDX4, NUP62, CREBBP, ZNF516, GPR137B, GPR15LG, PLAUR,
KIF7, MGARP, GNAT2, DTYMK, ZNF273, CBY1, SLC47A1, ATG7, COQ9, SAMD9L, RIN2, CALU, GCA, PSMB8, KRTAP22-1, BBS10, SETBP1, DSC1, HMGN2, PDE6B, KIFBP, MTA3, SFRP1, ZNF446, H3C12,
MATN1, PRKD2, TMEM39A, LOXL1, RFX2, FUT5, SEMA5B, ETAA1, RAB21, MTARC1, DNAJC9, FBXL7, AFG2A, PRKCQ-AS1, RAD21, TMEM87A, LOC729915, FOLR3, TBC1D5, CHST4, PGRMC2, SLC25A30, UMPS, E2F8, PLEKHF1,
BOC, MAK, RTTN, DDB1, ZNF700, AMMECR1, MAGEA8, NATD1, GUSB, CKS1BP6, MRPS22, CMTM6, HEG1, PIK3C2A, LRRCC1, USP1, ZNF24, GPR180, AEBP1, TCTN2, OR10P1, UNC119B, TREX1, CLDN25, LOC100132831,
CPSF3, BARD1, MAP3K20, CRISPLD1, IKBIP, SLAMF7, NUBP1, RGS3, TMEM220, LRRC4, CDKN3, FOXE3, CCNK, DTWD1, CCDC18, POT1, HIBCH, C3orf52, CENPC, ZNF502, IFI44, SLC25A43, XRCC6P5, DPM1, HIF1AN,
C3orf38, RICTOR, RARRES1, RDX, CTBP2P5, PDIA4, CDAN1, ZDHHC7, MBTPS2, RBBP6, CTH, CRLS1, DENND4C, LOC100289060, LOC100288560, RECQL, COA1, HMGB3P1, TMED4, HLA-DOA, MCCC1, CHTOP, TONSL, ALKBH1, PABIR2,
HNRNPF, SNX31, OPN3, TMEM67, ABCC6, ATF3, LOC727803, YOD1, H2AB2, LPAR4, SUCLG2, SGO2, CHD9, SEPTIN10, RMI2, HTRA1, SLC37A4, RUSF1, MOB1A, FAM86JP, PAIP2, ITGB1, PTTG1IP, GMFB, C1QL1,
ZNF568, SRSF3, CDK2, CCDC190, PRR11, OLIG3, TMEM161A, DKC1, H2AC13, CBR4, NKPD1, TMBIM6, SYTL4, ELP2, CAPN9, NRG1, SLC38A10, SNRNP35, HS1BP3, SCAF11, SEL1L3, ZBTB25, ARX, CARD8, ZHX2,
RAD51C, SRRM1, MID1IP1, OR4F21, TASP1, PAPOLA, ZC3HAV1, RBMY1A3P, LINC00052, KBTBD12, USP28, PAXBP1, C5orf34, H2AC21, ALDH7A1, DEPDC1B, PINX1, VSIG10, PLCG1, OARD1, LOC646517, SNRPC, TAPBPL, ABT1, E2F7,
H3-4, SPART, PPP1R35, IFNGR1, POLR2C, RAP2C, MFAP2, MTBP, SGCE, TRA2B, BRCA2, RBM27, PALS1, TOMM20L, CCND3, LOXL4, CDIN1, FBXO8, RCC2, CYP39A1, AK2, GIN1, DCP1B, TRIM9, SPAG9,
MCM2, CHEK2, ZSCAN12P1, ALG8, CLDND1, GK5, ELF1, MRPL45P2, ST8SIA4, DUOX2, SOCS6, IMMP1L, SLC13A4, FAM53C, MYO10, STK26, VCPIP1, TUBD1, DMC1, TIGD6, COL4A6, P2RY12, STOX1, SEPTIN9, ELMOD2,
LMNB2, KLF15, NPM1, TBL2, RFTN2, MYCBP, CEP350, WASHC4, DHX9, GMNN, GAB1, KIF20B, TET1, ABCB4, NHSL2, SUCNR1, PPP6R3, DEPDC1, OR7E36P, HSPA6, RNF26, IL17REL, MRI1, ADAMTS6, RAB9BP1,
FNTA, OR7G1, TIMELESS, LOC150776, PCF11, NOTCH2, LAMB2, ZSWIM9, IL17RC, CDC20, CYB5R5, CDKAL1, ATXN7, BLTP3B, DOCK11, RAD51AP1, CD58, MSTN, LTB, LHX2, IFIH1, CCNE2, RER1, ST7L, SNX8,
POFUT2, LOC389842, RNU12-2P, CD84, SLC9B1P1, ACADL, CRLF3, ECI2, DUSP13B, PCLAF, RNF130, LOC100270746, RPGR, DYRK1B, ZNF17, N4BP2L1, FKBP9, HSCB, UQCC3, CENPM, RNF222, CIB1, ITGB5, TUBA3E, RFFL,
MPL, MAGOHB, HYI, MCM4, THSD1, PPP1R12B, CALCOCO2, GULP1, ARK2N, PLCH1, TGIF1, DDIAS, ERBIN, MOB3A, CREB3L4, PTGES3, ADAMTS20, AKR7A3, ATP1A2, CBX2, TEDAR, EMG1, ANKRD35, MCM5, WTAP,
ZNF253, PARP9, SYNPO2L, PAX6, SYNE2, KLHL20, SMPD4, GLB1L, ZNF662, ERCC6L, MNS1, LOC100133299, RBBP7, GLB1L2, TMX1, RBIS, ARID4B, UMAD1, ERBB2, SLC40A1, FOLH1, MACROH2A1, PCMTD1, ACSS1, GNA13,
UTS2, PKMYT1, P4HB, SMO, DDIT4, MOS, KBTBD3, GALNT7, TMEM267, BEND7, FRMD4A, U2AF1, PEA15, RPL32P3, EMILIN2, LOC100287704, HMGB2, GPX8, TNPO1, ZNF561, SREBF1, TMEM14C, DHRS4L1, HMMR, NEK3,
B9D2, C15orf62, MTX3, EIF4A3, SLC25A18, HSDL2, HGSNAT, TMEM79, NEDD4L, MBD2, THUMPD1, CLDN22, RNF149, EIF1AX, SLC16A9, COA5, GPC6, CMTM3, ECI1, BMPR1B, FAS, VAMP3, MIR924HG, H3C6, WDR89,
MIR1915HG, EEPD1, ACSS3, FUT8, HMSD, PTPN12, ZNF20, YME1L1, IKBKB, ANXA6, KRCC1, GPC1, NUP205, LOC100130357, MDFI, SERPINA6, PXN, POFUT3, LOC649305, SWI5, RARRES2, ANG, TNFRSF1A, ANKFN1, TST,
TJP2, GLCCI1, LOC100130507, PLIN2, STOM, RPAP2, SAP30, DLEU1, VWA8, HAUS6, APOBEC3F, IMPA2, RHD, SNCAIP, RAB8A, MKS1, COMMD4, DEK, CNTLN, DHODH, LILRB1, NME8, METTL23, DDX19A, THAP12,
DDX11, R3HCC1L, HAT1, CHURC1, AP3B1, B3GNT5, CAT, SCML1, EFNA4, APPL2, PPBPP1, APBB2, CSTF1, APOBR, CRTC3
